# CDX4 (caudal type homeobox 4)

Organism: Homo sapiens
Source: RegNetwork

Targets (1):
- HOXA5 (homeobox A5)
